Gene list: cysteine-type peptidase activity
Species: Homo sapiens
Database: Harmonizome dataset GO Molecular Function Annotations
Description: Catalysis of the hydrolysis of peptide bonds in a polypeptide chain by a mechanism in which the sulfhydryl group of a cysteine residue at the active center acts as a nucleophile. (Gene Ontology, GO_0008234)
Link: http://amigo.geneontology.org/amigo/term/GO:0008234
Set type: molecular function
Association: gene-molecular function associations from curated gene annotations
Measurement: association by literature curation

Genes (165):
ADGB, ALG13, ATG4A, ATG4B, ATG4C, ATG4D, ATXN3, ATXN3L, BAP1, BLMH, BRCC3, CAPN1, CAPN10, CAPN11, CAPN12, CAPN13, CAPN14, CAPN15, CAPN2, CAPN3, CAPN5, CAPN6, CAPN7, CAPN8, CAPN9,
CAPNS1, CAPNS2, CASP1, CASP10, CASP12, CASP14, CASP2, CASP3, CASP4, CASP5, CASP6, CASP7, CASP8, CASP9, CFLAR, CLC, COPS5, CTSB, CTSC, CTSF, CTSH, CTSK, CTSL, CTSO, CTSS,
CTSV, CTSW, CTSZ, CYLD, EIF3F, ESPL1, FAM76B, GCA, JOSD2, LGMN, MALT1, MYSM1, OTUB1, OTUB2, OTUD1, OTUD3, OTUD4, OTUD5, OTUD6A, OTUD6B, OTUD7A, OTUD7B, OTULIN, PDCD6, PDIA3,
PEF1, PGPEP1, PGPEP1L, PIGK, RCE1, SENP1, SENP2, SENP3, SENP5, SENP6, SENP7, SENP8, SFRP1, SRI, STAMBP, TINAG, TINAGL1, TNFAIP3, TNIP1, UCHL1, UCHL3, UCHL5, UFD1, UFSP1, UFSP2,
USP1, USP10, USP11, USP12, USP13, USP14, USP15, USP16, USP17L1, USP17L10, USP17L11, USP17L12, USP17L13, USP17L17, USP17L18, USP17L19, USP17L2, USP17L20, USP17L21, USP17L22, USP17L3, USP17L5, USP18, USP19, USP2,
USP20, USP21, USP22, USP24, USP25, USP26, USP27X, USP28, USP29, USP3, USP30, USP31, USP32, USP33, USP34, USP35, USP36, USP37, USP38, USP4, USP40, USP42, USP43, USP44, USP45,
USP46, USP47, USP48, USP49, USP5, USP51, USP6, USP7, USP8, USP9X, USP9Y, USPL1, VCPIP1, YOD1, ZRANB1
